GO term: myoblast differentiation
Species: Bos taurus
Database: Gene Ontology annotations
Description: The process in which a relatively unspecialized cell acquires specialized features of a myoblast. A myoblast is a mononucleate cell type that, by fusion with other myoblasts, gives rise to the myotubes that eventually develop into striated muscle fibers.
Identifier: GO:0045445
Synonyms: myoblast cell differentiation
Parent terms: is a cell differentiation; part of muscle structure development
Child terms with annotated genes: myoblast fate commitment (1); myoblast development (1); cardiac muscle cell myoblast differentiation (5)
Aspect: biological process
Evidence codes: IEA electronic annotation; ISS sequence or structural similarity

Genes annotated directly (2):
- ITGB1 (integrin subunit beta 1): involved in, ISS
- MYOD1 (myogenic differentiation 1): involved in, ISS; ISS PMID:12037571

Genes annotated directly: involved in, IEA (6):
DDX17, HINFP, IGF1, MAML1, PLEKHM3, RB1

Further genes annotated to more specific terms (6):
- SDC1 (syndecan 1)
- NOTCH1 (notch receptor 1)
- TBX2 (T-box transcription factor 2)
- SRF (serum response factor)
- GREM1 (gremlin 1, DAN family BMP antagonist)
- MYOCD (myocardin)
